Set: SGF73
Organism: Saccharomyces cerevisiae
Source: YeastEnrichr library PPI Hubs BioGRID 2018
Set type: interaction partners of the named gene

Genes (113):
- RPP2B (ribosomal protein P2 RPP2B)
- FAA4 (long-chain fatty acid-CoA ligase FAA4)
- HSP104 (chaperone ATPase HSP104)
- CKS1 (cyclin-dependent protein kinase regulatory subunit CKS1)
- RPN1 (proteasome regulatory particle base subunit RPN1)
- MED1 (Med1p)
- PSK1 (serine/threonine protein kinase PSK1)
- TAF5 (chromatin modification protein)
- CCT8 (chaperonin-containing T-complex subunit CCT8)
- RPP1B (ribosomal protein P1 RPP1B)
- KAR2 (Hsp70 family ATPase KAR2)
- SBP1 (Sbp1p)
- NGG1 (histone acetyltransferase NGG1)
- MEC1 (protein kinase MEC1)
- SPS1 (putative serine/threonine protein kinase SPS1)
- SGF73 (deubiquitination module subunit SGF73)
- HSP82 (Hsp90 family chaperone HSP82)
- RPL14A (60S ribosomal protein eL14 RPL14A)
- GYP5 (GTPase-activating protein GYP5)
- TAF9 (chromatin modification protein)
- SPT8 (SAGA complex subunit SPT8)
- NGK1 (hexokinase)
- GCN5 (histone acetyltransferase GCN5)
- RBA50 (Rba50p)
- TUB2 (beta-tubulin)
- SAP185 (Sap185p)
- CEP3 (Cep3p)
- HTB1 (histone H2B)
- SRV2 (adenylate cyclase-binding protein)
- IKI3 (Elongator subunit IKI3)
- IVY1 (Ivy1p)
- RVB1 (RuvB family ATP-dependent DNA helicase pontin)
- RCK1 (putative serine/threonine protein kinase RCK1)
- PRE5 (proteasome core particle subunit alpha 6)
- SUS1 (Sus1p)
- DIT1 (Dit1p)
- CBF5 (pseudouridine synthase CBF5)
- HAL9 (Hal9p)
- MRL1 (Mrl1p)
- RPP0 (60S ribosomal protein uL10 RPP0)
- SIT4 (type 2A-related serine/threonine-protein phosphatase SIT4)
- REG1 (protein phosphatase regulator REG1)
- HSP26 (chaperone protein HSP26)
- NIP1 (translation initiation factor eIF3 core subunit c)
- SGF11 (SAGA histone acetyltransferase complex subunit SGF11)
- CRM1 (exportin CRM1)
- SPT20 (Spt20p)
- ADH1 (alcohol dehydrogenase ADH1)
- HHT2 (histone H3)
- PUF3 (mRNA-binding protein PUF3)
- UBI4 (ubiquitin)
- NOG1 (putative GTPase NOG1)
- HSC82 (Hsp90 family chaperone HSC82)
- DHH1 (DExD/H-box ATP-dependent RNA helicase DHH1)
- RPP2A (ribosomal protein P2 RPP2A)
- MRP1 (mitochondrial 37S ribosomal protein mS43 MRP1)
- ARP9 (Arp9p)
- HFI1 (Hfi1p)
- CLC1 (clathrin light chain CLC1)
- SPT7 (SAGA histone acetyltransferase complex subunit SPT7)
- RIX7 (putative AAA family ATPase RIX7)
- NAB2 (mRNA-binding protein NAB2)
- RPL1A (60S ribosomal protein uL1 RPL1A)
- UBP8 (ubiquitin-specific protease UBP8)
- SBA1 (Hsp90 cochaperone SBA1)
- SPT10 (Spt10p)
- HHT1 (histone H3)
- GCD11 (translation initiation factor eIF2 subunit gamma)
- SGF29 (Sgf29p)
- RPL2A (60S ribosomal protein uL2 RPL2A)
- MOT1 (DNA-binding ATPase)
- TAF6 (TATA-binding protein-associated factor TAF6)
- RSC8 (Rsc8p)
- SAP190 (Sap190p)
- CNA1 (calcineurin catalytic subunit A)
- CDC28 (cyclin-dependent serine/threonine-protein kinase CDC28)
- YEF3 (translation elongation factor EF-3)
- RPL30 (60S ribosomal protein eL30 RPL30)
- RTG2 (Rtg2p)
- CCR4 (CCR4-NOT core exoribonuclease subunit CCR4)
- NAB6 (Nab6p)
- SPT3 (transcriptional regulator SPT3)
- TAF12 (Taf12p)
- YLR157C-B (gag-pol fusion protein)
- TYW1 (putative tRNA 4-demethylwyosine synthase)
- TAF10 (Taf10p)
- TAF14 (TATA-binding protein-associated factor TAF14)
- MMS4 (Mms4p)
- ARP2 (actin-related protein 2)
- DED81 (asparagine--tRNA ligase DED81)
- TRA1 (histone acetyltransferase TRA1)
- SPT5 (transcription elongation factor SPT5)
- NAP1 (histone chaperone NAP1)
- ASF1 (nucleosome assembly factor ASF1)
- RPL20A (60S ribosomal protein eL20 RPL20A)
- YAP1 (DNA-binding transcription factor YAP1)
- SPT21 (Spt21p)
- SIR2 (NAD-dependent histone deacetylase SIR2)
- ATP7 (F1F0 ATP synthase subunit d)
- KRE33 (ribosome biosynthesis protein KRE33)
- ADA2 (chromatin-binding transcription regulator ADA2)
- NOP7 (mRNA-binding ribosome synthesis protein NOP7)
- SSZ1 (ribosome-associated complex protein SSZ1)
- ELP3 (Elongator subunit ELP3)
- MRPL13 (mitochondrial 54S ribosomal protein mL50 MRPL13)
- TDH2 (glyceraldehyde-3-phosphate dehydrogenase (phosphorylating) TDH2)
- HEK2 (Hek2p)
- SPC25 (kinetochore-associated Ndc80 complex subunit SPC25)
- NUP57 (FG-nucleoporin NUP57)
- RPL12A (60S ribosomal protein uL11 RPL12A)
- GFA1 (glutamine--fructose-6-phosphate transaminase (isomerizing) GFA1)
- SAN1 (ubiquitin-protein ligase SAN1)
- SSN3 (cyclin-dependent serine/threonine protein kinase SSN3)
